lymphoid lineage cell migration into thymus
Macaca mulatta, Gene Ontology annotations

The movement of a lymphoid lineage cell (also called a lymphoid lineage restricted progenitor cell) into the thymus. Lymphoid lineage cells enter and exit the thymus several times as part of this process.

Identifier: GO:0097535
Synonyms: lymphoid lineage restricted progenitor cell migration into thymus
Parent terms: is a lymphoid lineage cell migration
Aspect: biological process
Evidence codes: IEA electronic annotation

Genes annotated directly (2):
- BCL11B (BCL11 transcription factor B): involved in, IEA
- FOXN1 (forkhead box N1): involved in, IEA
